Organism: Sus scrofa
Source: Gene Ontology annotations
Aspect: molecular function
Evidence codes: IEA electronic annotation

Genes annotated directly (1):
- LOC100525350: enables, IEA

GO term: polyprenol reductase activity
Catalysis of the reaction: NADP + a ditrans,polycis-dolichol = NADPH + H+ + a di-trans, poly-cis-polyprenol.
Identifier: GO:0102389
Parent terms: is a oxidoreductase activity, acting on the CH-CH group of donors, NAD or NADP as acceptor
